# Cation-coupled Chloride cotransporters

Organism: Rattus norvegicus
Source: Reactome, Enrichment Map gene sets
Note: members projected from human orthologs

Genes (7):
- Slc12a1 (solute carrier family 12 member 1)
- Slc12a2 (solute carrier family 12 member 2)
- Slc12a3 (solute carrier family 12 member 3)
- Slc12a4 (solute carrier family 12 member 4)
- Slc12a5 (solute carrier family 12 member 5)
- Slc12a6 (solute carrier family 12, member 6)
- Slc12a7 (solute carrier family 12 member 7)

Identifier: 10185531
